coelom
Danio rerio, ZFIN single-gene phenotypes, by affected structure or process

Anatomical space, part of the trunk that contains the pericardial and pleuroperitoneal cavities.

Identifier: ZFA:0001438
Synonyms: body cavity
Parent terms: is a anatomical entity; is a multi-tissue structure; part of trunk
Child terms with annotated genes: pericardial cavity (22); pleuroperitoneal cavity (9)
Aspect: zebrafish anatomy

Genes whose perturbation gives this phenotype (6):
- aff3 (ALF transcription elongation factor 3): (edematous) AB + CRISPR1-aff3 + CRISPR2-aff3 ZDB-PUB-240530-11
- cobll1a (cordon-bleu WH2 repeat protein like 1a): (increased size) cobll1a<hn17/hn17> (TU) ZDB-PUB-240503-14
- nr5a1b (nuclear receptor subfamily 5, group A, member 1b): (fat cell increased amount) nr5a1b<b1389/b1389> ZDB-PUB-210317-11
- slc25a20 (solute carrier family 25 member 20): (increased accumulation adipose tissue) slc25a20<nii7/nii7> (AB) ZDB-PUB-241210-1
- vtg2 (vitellogenin 2): (edematous) vtg2<inr103/inr103> ZDB-PUB-231102-9
- wt1a (WT1 transcription factor a): (edematous) WT + MO4-wt1a ZDB-PUB-080218-16

Further genes annotated to more specific terms (31):
acvr1l adrb2b alcama ambra1a brca2 ccm2l cemip2 chm cldnb cyp2r1 eif3ba esco2 gja1b golgb1 her8a klhl31 mapk1 mapk3 mttp neu1 nkx2-5 nsd2 pals1a rtn4b slc8a1a
sox6 tab2 tert tpo vclb vezf1b
